sialic acid binding
Gallus gallus, Gene Ontology annotations

Binding to a sialic acid, a N- or O- substituted derivative of neuraminic acid, a nine carbon monosaccharide. Sialic acids often occur in polysaccharides, glycoproteins, and glycolipids in animals and bacteria.

Identifier: GO:0033691
Parent terms: is a carboxylic acid binding; is a carbohydrate derivative binding
Aspect: molecular function
Evidence codes: IBA biological aspect of ancestor; IDA direct assay; IEA electronic annotation

Genes annotated directly (4):
- SELP (selectin P): enables, IBA
- AGRN (agrin): enables, IDA PMID:17649979
- ADIPOQ (adiponectin, C1Q and collagen domain containing): enables, IEA
- SELE (selectin E): enables, IBA
